Organism: Homo sapiens
Source: Harmonizome dataset GeneSigDB Published Gene Signatures
Set type: PubMedID
Association: gene-PubMedID associations by PubMedID of publication reporting gene signature
Measurement: association by data aggregation

Genes (64):
AKR1C2, APEX2, APOE, CA4, CAMP, CEACAM6, CEACAM8, CLC, CLEC3B, COL18A1, CRISP3, DEFA4, DUSP9, EGFL7, ENG, FCGR3B, FGF13, FGFR3, FLT1, G0S2, GJA1, GKN1, GNG11, GPR161, HCAR3,
HSPB1, ID1, IGFBP4, IL1R1, KCNAB1, KCNJ15, LCN2, LEPR, LTF, MGAM, MMP9, NPM3, NR2F1, ORM1, PC, PCK1, PDE5A, PDGFRL, PIR, PITX2, PRSS16, PTGES, PTPRN2, S100A3, S100P,
SCARF1, SELENOP, SIPA1, SLC2A10, SLPI, SYNPO, TCN1, TFF3, TFPI, THBS2, TNFRSF10C, TSPAN2, TWIST1, UBE2M

Set: 17785550-SuppTableS2
Study: PMID:17785550
Link: http://genesigdb.org/genesigdb/signaturedetail.jsp?signatureId=17785550-SuppTableS2
